Organism: Homo sapiens
Source: miEAA, NPInter mature

microRNAs (63):
hsa-miR-19a-3p hsa-miR-4259 hsa-miR-320b hsa-miR-877-3p hsa-miR-381-3p hsa-miR-675-3p hsa-miR-3140-3p hsa-miR-653-5p hsa-miR-185-3p hsa-miR-22-3p hsa-miR-4268 hsa-miR-26a-2-3p hsa-miR-486-3p hsa-miR-3163 hsa-miR-3126-3p hsa-miR-1972 hsa-miR-106b-3p hsa-miR-3144-3p hsa-miR-1915-3p hsa-miR-512-3p hsa-miR-26b-3p hsa-miR-3197 hsa-miR-519a-3p hsa-miR-202-3p hsa-miR-17-3p
hsa-miR-342-3p hsa-miR-324-3p hsa-miR-542-3p hsa-miR-320c hsa-miR-520a-3p hsa-miR-518c-3p hsa-miR-19b-2-5p hsa-miR-122-3p hsa-miR-19b-1-5p hsa-miR-513c-5p hsa-miR-197-3p hsa-miR-483-3p hsa-miR-320d hsa-miR-4284 hsa-miR-4325 hsa-miR-320a-3p hsa-miR-216a-3p hsa-miR-196b-3p hsa-miR-20b-3p hsa-miR-340-3p hsa-miR-106a-3p hsa-miR-9-3p hsa-miR-514b-3p hsa-miR-1193 hsa-miR-455-3p
hsa-miR-296-3p hsa-miR-300 hsa-miR-922 hsa-miR-4429 hsa-miR-1297 hsa-miR-212-3p hsa-miR-377-3p hsa-miR-561-3p hsa-miR-1914-3p hsa-miR-582-3p hsa-miR-519b-3p hsa-miR-519c-3p hsa-miR-555

microRNA set: SLC6A8
